DisGeNET Gene-Disease Associations
Organism: Homo sapiens
Source: Harmonizome
Gene-disease associations sourced from curated repositories, GWAS catalogues, animal models and the scientific literature

Insulin Autoimmune Syndrome: ALB, HLA-DRB1, IARS1, IGF1, INSR, RBM45
Autoimmune Hypoparathyroidism: AIRE, CASR, NUDT11
Non-Infectious Anterior Uveitis: TNF
Congenital Tracheobronchomegaly: MKKS, MKS1
Acute Follicular Conjunctivitis: PLD3
Hereditary Nephropathy: COL4A5, MUC1
Early-Onset Lafora Body Disease: PRDM8
Late Onset Neonatal Pneumonia: CRP
Metastatic Malignant Neoplasm To The Thyroid: DPEP1
Receptive Aphasia (Finding): LGI1
Malignant Glaucoma: BEST1
Myocarditis, Active: CXADR, IFNG
Tall Chin: EIF2S3, TMEM94, TLK2
Inflammatory Fibrous Hyperplasia Of Mouth: DEFB1
Thoc6-Related Developmental Delay-Microcephaly-Facial Dysmorphism Syndrome: THOC6
Malignant Epithelial Neoplasm Of Lung: PTEN
Otocephaly: FOXH1, OTX2, PRRX1, TRAPPC10
  a structural anomaly of the head consisting of absence or malformation of the lower jaw and the ears united or closely approaching below the face (Mammalian Phenotype Ontology, MP_0009578)
Slowed Nerve Conduction Velocity, Autosomal Dominant: ARHGEF10
Cerebral Arteriopathy: HTRA1, NOTCH3
  disease cluster belonging to disease group cardiovascular (Genetic Association Database)
Actin-Accumulation Myopathy: ACTA1, ACTB
Non-Ossifying Fibroma: FGFR1, KRAS
2-Methylbutyrylglycinuria: ACADSB
Ras-Associated Autoimmune Leukoproliferative Disorder: CASP10, FAS, FASLG, KRAS, MME, NRAS
Recurrent Follicular Lymphoma: BCL2, IGH
High-Frequency Sensorineural Hearing Impairment: COL4A3, COL4A5, FGF3, FKBP14
  A form of sensorineural hearing impairment that affects primarily the higher frequencies. (Human Phenotype Ontology, HP_0001757)
Non-Bacterial Prostatitis: MT-CO2, NLRP3, PTGS2
Cerebral Hemangioblastoma: VHL
Chronic Open Angle Glaucoma: ALKBH1, LOXL1, MYOC
Adult Growth Hormone Deficiency: ABL2, APOB, GH1, GHRH, IGF1, RERE
Carnitine Palmitoyl Transferase 1A Deficiency: CHPT1, CPT1A, CPT2, DHDDS
  Carnitine palmitoyltransferase 1A (CPT-1A) deficiency is an inborn error of metabolism that affects mitochondrial oxidation of long chain fatty acids (LCFA) in the liver and kidneys, and is characterized by recurrent attacks of fasting-induced hypoketotic hypoglycemia and risk of liver failure. (Orphanet Rare Disease Ontology, Orphanet_156)
